Regulation of Muscle Contraction (GO:0006937)
Homo sapiens, Enrichr library GO Biological Process 2026

Set type: genes annotated to a Gene Ontology biological process
Resource: http://www.geneontology.org/

Genes (37):
ATP1A2, ATP2A1, CACNA1C, CACNA1S, CACNA2D1, CACNA2D2, CACNA2D3, CACNA2D4, CACNB1, CACNB2, CACNB3, CACNB4, CACNG1, CAV1, CHRM2, CHRM3, CHRNA3, CNN1, DAPK3, ENO1, KCNA1, KCNB2, MYBPC3, MYBPH, MYL2,
MYL3, MYL5, MYL9, MYLK2, NMUR2, PPP1R12B, TNNC1, TNNC2, TNNI1, TNNT1, TNNT3, TPM1
